Gene list: ZNF276 human tf ARCHS4 coexpression
Species: Homo sapiens
Database: Enrichr library ARCHS4 TFs Coexp
Set type: genes whose expression correlates most with the named gene across public RNA-seq samples
Resource: http://amp.pharm.mssm.edu/archs4

Genes (299):
ABCA7, ABHD17A, ABTB1, AC093162.5, ACAP1, ADAM8, ADCY7, ADGRE5, ADGRG3, AKAP17A, AKNA, ALOX5, ANAPC2, ANKRD13D, AOAH, AP5B1, APBB1IP, ARAP1, ARHGAP25, ARHGAP27, ARHGAP30, ARHGAP4, ARHGAP45, ARHGAP9, ARHGEF18,
ARRB2, ARRDC2, ATG16L2, ATP2A3, BTN3A1, BTN3A3, C11orf21, C19orf38, CARD11, CARMIL2, CASP8, CCDC88B, CCDC88C, CD247, CD37, CD3E, CD53, CD6, CD7, CDC42SE1, CEACAM3, CFP, CIC, CLASRP, CORO1A,
CORO7, CSF2RB, CSK, CSNK1G2, CTB-133G6.1, CTD-2207O23.3, CTDSP1, CTSS, CUL9, CYBA, CYBC1, CYTH1, CYTH4, DBNL, DEF6, DENND1C, DENND3, DENND4B, DGKQ, DGKZ, DNAH1, DNM2, DOCK2, DOCK8, DOK3,
DPEP2, EEIG1, EFHD2, EHBP1L1, EML3, ENGASE, ETS1, EVI2B, EVL, FAM157A, FAM193B, FAM53B, FAM78A, FBRS, FBRSL1, FGD3, FGR, FLI1, FMNL1, FPR1, FYB1, GAK, GIGYF1, GIMAP1, GIMAP1-GIMAP5,
GIMAP5, GIMAP6, GIMAP8, GMIP, GNAI2, GPSM3, GRK2, GRK6, GZMM, HCK, HCLS1, HDAC10, HLA-A, HLA-B, HLA-C, HLA-E, ICAM3, IKZF1, IL10RA, IL16, IL17RA, IL4R, INO80E, INPP5D, IQSEC1,
IRF1, IRF3, ITGAL, ITGAX, ITGB2, ITK, ITPKB, JADE2, JAK3, JAML, KCNAB2, KDM2A, KDM6B, KLF13, KLF2, KMT2B, KMT2D, LAPTM5, LCP1, LCP2, LENG8, LFNG, LILRB3, LIMD2, LRCH4,
LRRC25, LSP1, MAN2C1, MAP3K11, MAP3K3, MBD6, MCL1, MED15, MICAL1, MLLT6, MMP25, MOB3A, MYO15B, MYO1F, MYO1G, MYO9B, NADK, NBEAL2, NCF1, NCF1C, NCF2, NCKAP1L, NFAM1, NLRC3, NLRC5,
NLRP1, NOP53, OGFR, PACS1, PARP10, PARVG, PBX2, PBXIP1, PGGHG, PIK3CD, PIK3R5, PILRB, PLCB2, PPM1M, PPP1R12C, PPP1R18, PPP1R9B, PPP6R1, PPP6R2, PREX1, PRKD2, PSD4, PSTPIP1, PTK2B, PTPN6,
PTPRC, R3HDM4, RAB43, RAC2, RASA3, RASAL3, RASGRP2, RASGRP4, RASSF2, RASSF5, RBL2, RELT, REXO1, RGS14, RGS19, RIN3, RIPOR2, RNF166, RNF44, RNPEPL1, RP11-1094M14.8, RP11-206L10.2, RP11-564A8.8, RP11-686D22.10, RPS6KA1,
RUNX3, S1PR4, SAP25, SASH3, SBNO2, SELPLG, SEMA4D, SEPTIN1, SETD1B, SF1, SH2B1, SH3BP1, SH3BP2, SHKBP1, SIGIRR, SIPA1, SIRPB2, SLC12A9, SMAP2, SNRNP70, SNX20, SPI1, SPOCK2, SRRM2, SSH2,
STAT5B, STAT6, STK10, STXBP2, SUN2, SYTL1, TAGAP, TAP2, TBC1D10C, TCF7, TCIRG1, TEP1, TEPSIN, TFEB, TGFB1, THEMIS2, TLE5, TMC6, TMC8, TMEM259, TMEM63A, TNFRSF10C, TNFRSF14, TNFRSF1B, TNK2,
TRABD, TRAF3IP3, TRANK1, TRAPPC10, TRAPPC14, TSC22D4, TUBGCP6, TXNIP, TYK2, UBA7, UNC13D, USF2, VASP, VAV1, VSIR, WAS, WASH2P, WIPF1, XPO6, YPEL3, ZAP70, ZBTB7B, ZDHHC18, ZNF316
